Set: BREFELDIN A
Species: Homo sapiens
Database: Harmonizome dataset DGIdb Drug Targets 2026
Description: A metabolite from Penicillium brefeldianum that exhibits a wide range of antibiotic activity. (Chemical Entities of Biological Interest Ontology, CHEBI_48080)
Link: https://dgidb.org/results?searchType=drug&searchTerms=BREFELDIN A
Set type: drug
Association: protein-drug associations by data aggregation and curation
Measurement: association by data aggregation

Genes (7):
PRNP, NR0B1, PAX8, SMAD3, IDH1, GMNN, NFE2L2
